RNA splicing
Homo sapiens, Harmonizome dataset GO Biological Process Annotations 2023

The process of removing sections of the primary RNA transcript to remove sequences not present in the mature form of the RNA and joining the remaining sections to form the mature form of the RNA. (Gene Ontology, GO_0008380)

Link: http://amigo.geneontology.org/amigo/term/GO_0008380
Set type: biological process
Association: gene-biological process associations from curated gene annotations
Measurement: association by literature curation

Genes (99):
- ACIN1 (apoptotic chromatin condensation inducer 1)
- ARVCF (ARVCF delta catenin family member)
- BCAS2 (BCAS2 pre-mRNA processing factor)
- CCAR2 (cell cycle and apoptosis regulator 2)
- CDK12 (cyclin dependent kinase 12)
- CELF3 (CUGBP Elav-like family member 3)
- DBR1 (debranching RNA lariats 1)
- DDX23 (DEAD-box helicase 23)
- DDX39B (DExD-box helicase 39B)
- DDX47 (DEAD-box helicase 47)
- DHX15 (DEAH-box helicase 15)
- DHX16 (DEAH-box helicase 16)
- DHX8 (DEAH-box helicase 8)
- FUS (FUS DNA/RNA binding protein)
- GEMIN2 (gem nuclear organelle associated protein 2)
- HNRNPC (heterogeneous nuclear ribonucleoprotein C)
- HNRNPH3 (heterogeneous nuclear ribonucleoprotein H3)
- IVNS1ABP (influenza virus NS1A binding protein)
- KHSRP (KH-type splicing regulatory protein)
- LSM1 (LSM1 homolog, mRNA degradation associated)
- LSM4 (LSM4 homolog, U6 small nuclear RNA and mRNA degradation associated)
- LSM6 (LSM6 homolog, U6 small nuclear RNA and mRNA degradation associated)
- LUC7L3 (LUC7 like 3 pre-mRNA splicing factor)
- MAGOH (mago homolog, exon junction complex subunit)
- MAGOHB (mago homolog B, exon junction complex subunit)
- MBNL1 (muscleblind like splicing regulator 1)
- MPHOSPH10 (M-phase phosphoprotein 10)
- NCBP1 (nuclear cap binding protein subunit 1)
- NCBP2 (nuclear cap binding protein subunit 2)
- NOL3 (nucleolar protein 3)
- NOVA1 (NOVA alternative splicing regulator 1)
- NRDE2 (NRDE-2, necessary for RNA interference, domain containing)
- PDCD7 (programmed cell death 7)
- PPARGC1A (PPARG coactivator 1 alpha)
- PPIG (peptidylprolyl isomerase G)
- PPP1R9B (protein phosphatase 1 regulatory subunit 9B)
- PPP2CA (protein phosphatase 2 catalytic subunit alpha)
- PPP2R1A (protein phosphatase 2 scaffold subunit Aalpha)
- PRMT1 (protein arginine methyltransferase 1)
- PRP4K (pre-mRNA processing factor kinase PRP4K)
- PRPF18 (pre-mRNA processing factor 18)
- PRPF3 (pre-mRNA processing factor 3)
- PRPF4 (pre-mRNA splicing tri-snRNP complex factor PRPF4)
- PRPF6 (pre-mRNA processing factor 6)
- PRPF8 (pre-mRNA processing factor 8)
- RBM8A (RNA binding motif protein 8A)
- RNF113A (ring finger protein 113A)
- RNF113B (ring finger protein 113B)
- RNPC3 (RNA binding region (RNP1, RRM) containing 3)
- RNPS1 (RNA binding protein with serine rich domain 1)
- RP9 (RP9 pre-mRNA splicing factor)
- RRAGC (Ras related GTP binding C)
- RSRC1 (arginine and serine rich coiled-coil 1)
- SCAF11 (SR-related CTD associated factor 11)
- SCNM1 (sodium channel modifier 1)
- SF3A3 (splicing factor 3a subunit 3)
- SF3B1 (splicing factor 3b subunit 1)
- SF3B2 (splicing factor 3b subunit 2)
- SF3B3 (splicing factor 3b subunit 3)
- SF3B4 (splicing factor 3b subunit 4)
- SFPQ (splicing factor proline and glutamine rich)
- SLU7 (spliceosome associated SLU7)
- SMNDC1 (survival motor neuron domain containing 1)
- SMU1 (SMU1 DNA replication regulator and spliceosomal factor)
- SNRNP25 (small nuclear ribonucleoprotein U11/U12 subunit 25)
- SNRNP35 (small nuclear ribonucleoprotein U11/U12 subunit 35)
- SNRNP40 (small nuclear ribonucleoprotein U5 subunit 40)
- SNRNP48 (small nuclear ribonucleoprotein U11/U12 subunit 48)
- SNRPA1 (small nuclear ribonucleoprotein polypeptide A')
- SNRPB (small nuclear ribonucleoprotein polypeptides B and B1)
- SNRPD1 (small nuclear ribonucleoprotein D1 polypeptide)
- SNRPD2 (small nuclear ribonucleoprotein D2 polypeptide)
- SNRPD3 (small nuclear ribonucleoprotein D3 polypeptide)
- SNRPF (small nuclear ribonucleoprotein polypeptide F)
- SNRPG (small nuclear ribonucleoprotein polypeptide G)
- SNRPN (small nuclear ribonucleoprotein polypeptide N)
- SRPK1 (SRSF protein kinase 1)
- SRPK2 (SRSF protein kinase 2)
- SRRM1 (serine and arginine repetitive matrix 1)
- SRSF10 (serine and arginine rich splicing factor 10)
- SRSF2 (serine and arginine rich splicing factor 2)
- SRSF4 (serine and arginine rich splicing factor 4)
- SRSF7 (serine and arginine rich splicing factor 7)
- SYNCRIP (synaptotagmin binding cytoplasmic RNA interacting protein)
- TARDBP (TAR DNA binding protein)
- TCERG1 (transcription elongation regulator 1)
- TRA2B (transformer 2 beta homolog)
- TXNL4A (thioredoxin like 4A)
- U2AF1 (U2 small nuclear RNA auxiliary factor 1)
- USB1 (U6 snRNA biogenesis phosphodiesterase 1)
- USP39 (ubiquitin specific peptidase 39)
- WBP4 (WW domain binding protein 4)
- WDR83 (WD repeat domain 83)
- WT1 (WT1 transcription factor)
- YJU2 (YJU2 splicing factor homolog)
- YJU2B (YJU2 splicing factor homolog B)
- ZCRB1 (zinc finger CCHC-type and RNA binding motif containing 1)
- ZMAT5 (zinc finger matrin-type 5)
- ZRSR2 (zinc finger CCCH-type, RNA binding motif and serine/arginine rich 2)
